# Rhabdomyolysis

Organism: Homo sapiens
Source: Enrichr library DisGeNET
Set type: genes associated with a disease
Resource: https://www.disgenet.org

Genes (64):
PHKG1 CAV3 SLC22A12 INS RYR1 ETFDH RRM2B ACAD9 ENO3 GYG1 AHCY HADHA GAA KCNJ18 ETFB CACNA1S GYS1 PFKM DMD FKTN LDHA GBE1 GABRA3 TYMP SLC25A20
RBCK1 SUCLA2 TSFM SCN4A ACADM TSEN54 AGL DYSF CKM RYR2 CPT2 HADHB LAMP2 FKRP LPIN1 PYGM SIL1 POLG BCS1L PGAM2 PGM1 POLG2 SLC2A9 PRKAG2 ACADVL
CYP2C8 FBP2 OBSCN PHKB SLC22A5 ANO5 PGK1 ALDOA ISCU ETFA AMPD1 TK2 PHKA1 CPT1B
